Organism: Homo sapiens
Source: Harmonizome dataset TISSUES Curated Tissue Protein Expression Evidence Scores
Set type: tissue
Association: protein-tissue associations by integrating evidence from manual literature curation
Measurement: association by literature curation

Genes (16):
TACC1, UBE2E3, BRI3, TMCO1, CTSE, NAA15, EMCN, LGALS3, PPHLN1, RRP7A, VMA12, PLAAT4, CNPY2, PRSS1, PQBP1, RARRES2

Gene set: gastric adenocarcinoma cell line
